Organism: Homo sapiens
Source: miEAA, miRPathDB WikiPathways mature

microRNAs (4):
- hsa-miR-381-5p
- hsa-miR-503-3p
- hsa-miR-146a-5p
- hsa-miR-1183

microRNA set: The human immune response to tuberculosis
